Set: hsa-miR-330-5p
Species: Homo sapiens
Database: Harmonizome dataset TargetScan Predicted Conserved microRNA Targets
Link: http://www.targetscan.org/cgi-bin/targetscan/vert_70/targetscan.cgi?mirg=hsa-miR-330-5p
Set type: microRNA
Association: target gene-microRNA associations predicted using conserved miRNA seed sequences
Measurement: association by computational motif search

Genes (439):
PALM, RALGPS2, ABCC1, P2RX4, SLC5A3, ALOX15B, WDFY1, SRPRA, ELK1, ZBTB12, DGCR6, TOMM34, MEX3C, RAP2A, PPP1R3F, DGCR6L, DNM1L, OTP, GPCPD1, SEC14L1, DCAF10, PARVA, NCAN, GAB1, UBXN10,
RGL3, FUCA1, WDR91, HAVCR2, SEPTIN4, CTNS, GRIPAP1, TCF4, RNF182, EMILIN3, UCP3, RIT1, HSD11B1, CDC20B, ELFN1, NECTIN2, TSPAN14, ATP6V1G2, CD300LG, KCNIP2, LDOC1, ST3GAL3, ACRBP, PAX8, ALAD,
RAB3IP, SLC5A9, SIRPA, RCOR1, KLF1, GLOD5, ZNF322, ITGB8, EEF2K, SLC4A3, PPP4R1, SYT9, SLC2A1, TLN1, SH3BP4, VPS39, ZC2HC1A, NHLRC1, FSCN1, ZNF3, DNAJB12, PIP4K2C, OXSR1, TNFSF14, PDK2,
SUCNR1, KLHL14, MEST, FNDC3A, RASSF1, CORO2B, CASKIN1, BHLHE40, ZSCAN22, PPP2R5B, RTL8A, VAMP2, ANKRD13B, SLC19A2, CDH22, CD247, EFNA3, EML2, ITGA5, STK11, RTL8B, CLU, TNFRSF19, H6PD, NLK,
ZCCHC14, MIEF1, P2RY2, CDH3, NRGN, FGD3, CHL1, PLEC, UROC1, CHRM1, FGF11, KCNQ4, NGFR, EBF1, FCGR3A, PHOX2A, CSRNP1, KIAA0753, KIF17, PABPC1L2B, STRBP, BSDC1, GGT7, EGR4, ZNF609,
BCL2L2, METAP1, SLC35A4, GOLGA7B, PABPC1L2A, FAF2, SYS1, PPME1, LMNB2, EPHB3, C15orf32, TFB1M, SCN2B, CNBP, RHOBTB2, GRIN1, PANX1, CAPN12, NONO, PRR18, CBLL1, SPATA6L, CBFA2T3, NKAIN1, DRD2,
ZZEF1, CLCN6, NAV1, FGF1, FZD5, YBX2, SMAD3, FRAS1, ERC1, RALGAPB, HTR7, DDAH1, ELMO2, GPI, HNRNPA2B1, GRPEL2, SYNPO2L, ELFN2, LASP1, PKIA, EMP2, TSPAN18, GPR153, JAKMIP3, SLC25A34,
E2F2, KAT6A, VTI1A, BLTP3A, HTR2C, NTN1, CUEDC2, PARP11, ARHGEF37, ADAM33, FBXO21, ABI2, KRT80, ITSN1, UBE2O, TNFAIP8L2-SCNM1, DYRK2, SLC23A2, WHRN, PDCD6IP, SCNM1, INAVA, KCNK10, TFAP2D, CD34,
C16orf54, LARP1, SH3BGR, CLDN8, SLC7A14, FAM53C, UVRAG, ODR4, MYO1C, HYCC2, FZD4, TNC, PRAF2, PTBP1, COPS7B, TNK2, FGF9, AOPEP, RHBDL3, POLR2J3, C5orf22, NKX2-8, TOR1AIP1, ANKFY1, FBXL20,
LRRC20, PDE1B, TAL1, PCNX1, RPS6KA3, COPS7A, NECTIN4, GPD2, KIAA0513, CSNK1G1, AHCYL2, FANCE, SNX30, RARG, ZC3H10, CRHR1, RFLNB, SH2B3, SEZ6, EFNB1, BMERB1, SEZ6L, LIN7C, RASL10B, TMEM127,
HELZ, SDK2, EHMT2, EPB41L1, AUP1, SLC38A2, HNRNPA1, ZHX3, ERG28, CELSR3, HDAC8, PADI1, PFKFB4, SAC3D1, IGLON5, ANAPC16, CEBPA, DTNB, EIF4B, CBX6, PLXNA1, GDAP2, RBM47, RTL10, PCDH1,
EGR3, NPAS3, APBA1, COPS2, MMAA, BCL2L1, CRY2, ZNF704, SOS1, TRABD2B, SSTR1, ZSWIM5, ADAM19, GADL1, PGCKA1, MAPK1, ZNF629, SPRYD3, LMX1B, RAB11FIP1, ARL8A, SPRY2, DDI2, TCHP, ZMIZ1,
PHF21A, RBBP4, DDT, PATJ, DGKG, CIC, ZBTB7C, KDM5C, GLG1, LZTR1, ARID3B, CDX1, ESRRA, KCNC4, STMN3, SH3PXD2A, ARFGEF3, NRAS, KLF3, ITPK1, PELI3, SSH2, ATP8B2, DAGLA, SNHG28,
ID1, CSNK2A1, TREML2, SLCO3A1, PRICKLE2, ZBTB44, FBXO41, ACVRL1, ARCN1, SRGAP3, KCNH1, ARSJ, ANKRD52, FBRS, SPATS2L, ELOF1, ABTB3, ERBB4, KRAS, FAM167B, FGFR1, MMP24, RFWD3, MAP1A, CRTAP,
CLMN, IGF2BP1, RBFOX2, CHRDL1, TOMM40L, SLC30A4, PRSS23, STX1B, SLC27A4, FBXL16, RNF185, CELF2, SESN2, RAB5B, ZNF148, ST8SIA2, GRIK3, SNCB, SLC8A2, SEMA3G, TYSND1, PSKH1, KHK, KLHL6, MTMR9,
GLIS2, LPP, TLE3, POLR2F, NKD1, INO80D, TOR1AIP2, GABBR2, EMX1, DLG3, LPIN2, CACNA1E, AMOTL1, PTPN14, ANK1, CNNM1, SYT2, ADAMTS2, SDC3, WBP1L, WSCD1, UBE2G1, NXF1, ADGRL1, DLGAP2,
GDNF, MARK2, SPRY3, MAVS, GDF11, FAIM2, TANC2, CHST3, XYLT1, PURB, SYNGAP1, UNC13A, TMEM63C, DTX4, BTRC, CPLX2, PPARGC1B, DOLPP1, SH3TC2, ABHD2, PHF24, SOX12, CLCN4, ZDHHC9, STK35,
ASTN1, KCMF1, ZDHHC3, NALF2, HNRNPUL2, SARM1, ATP2B2, ANKS6, UTP25, HEYL, STAMBP, KSR2, TRAF3, BTBD3
